GO0051493 regulation of cytoskeleton organization
Homo sapiens, miEAA, miRWalk GO mature

microRNAs (44):
- hsa-let-7b-5p
- hsa-let-7c-5p
- hsa-let-7e-5p
- hsa-miR-106b-3p
- hsa-miR-10a-3p
- hsa-miR-122-5p
- hsa-miR-125b-5p
- hsa-miR-1260b
- hsa-miR-130b-3p
- hsa-miR-138-5p
- hsa-miR-142-3p
- hsa-miR-148a-3p
- hsa-miR-155-5p
- hsa-miR-15b-5p
- hsa-miR-17-5p
- hsa-miR-183-5p
- hsa-miR-193a-3p
- hsa-miR-193b-3p
- hsa-miR-196a-5p
- hsa-miR-197-3p
- hsa-miR-199a-3p
- hsa-miR-21-5p
- hsa-miR-214-3p
- hsa-miR-26a-5p
- hsa-miR-28-5p
- hsa-miR-30a-5p
- hsa-miR-30b-5p
- hsa-miR-320a-3p
- hsa-miR-320b
- hsa-miR-326
- hsa-miR-335-5p
- hsa-miR-34a-5p
- hsa-miR-423-3p
- hsa-miR-425-5p
- hsa-miR-483-5p
- hsa-miR-7-5p
- hsa-miR-766-3p
- hsa-miR-769-5p
- hsa-miR-92a-3p
- hsa-miR-92b-3p
- hsa-miR-93-5p
- hsa-miR-96-5p
- hsa-miR-98-5p
- hsa-miR-99a-5p
